microRNA set: plasma membrane bounded cell projection cytoplasm
Species: Homo sapiens
Database: miEAA, miRPathDB GO Cellular component mature

microRNAs (8):
hsa-miR-214-3p, hsa-miR-1-3p, hsa-miR-6132, hsa-miR-133b, hsa-miR-6836-5p, hsa-miR-4512, hsa-miR-3927-5p, hsa-miR-7162-3p
